Organism: Homo sapiens
Source: DisGeNET, curated associations
Class: Disease or Syndrome

Associated genes (13):
- TSHR (thyroid stimulating hormone receptor): score 0.40; GENOMICS_ENGLAND; 0 papers
- CCL2 (C-C motif chemokine ligand 2): score 0.32; CTD; 1 papers
- KLF9 (KLF transcription factor 9): score 0.31; CTD; 1 papers
- DIO2 (iodothyronine deiodinase 2): score 0.31; CTD; 1 papers
- DIO1 (iodothyronine deiodinase 1): score 0.30; CTD; 1 papers
- ID2 (inhibitor of DNA binding 2): score 0.30; CTD; 1 papers
- ID3 (inhibitor of DNA binding 3): score 0.30; CTD; 1 papers
- ITGB5 (integrin subunit beta 5): score 0.30; CTD; 1 papers
- TBX3 (T-box transcription factor 3): score 0.30; CTD; 1 papers
- TGOLN2 (trans-golgi network protein 2): score 0.30; CTD; 1 papers
- GULP1 (GULP PTB domain containing engulfment adaptor 1): score 0.30; CTD; 1 papers
- ZNF676 (zinc finger protein 676): score 0.30; CTD; 1 papers
- CNST (consortin, connexin sorting protein): score 0.30; CTD; 1 papers

Disease: Thyroid Diseases
UMLS: C0040128
